Organism: Mus musculus
Source: Mouse Genome Informatics, Mammalian Phenotype annotations of single-gene genotypes

Genes whose perturbation gives this phenotype (28):
- Pon3 (paraoxonase 3): Pon3<tm1Dmsh>/Pon3<tm1Dmsh> PMID:25477283
- Nr5a2 (nuclear receptor subfamily 5, group A, member 2): Nr5a2<tm3.1Sjns>/Nr5a2<tm3.1Sjns> PMID:25176150
- Pex1 (peroxisomal biogenesis factor 1): Pex1<tm1.1Sjms>/Pex1<tm1.1Sjms> PMID:24503136; Pex1<tm1.1Hrw>/Pex1<tm1.1Hrw> PMID:31207289
- Ncoa6 (nuclear receptor coactivator 6): Ncoa6<tm2Jxu>/Ncoa6<tm2Jxu> PMID:17908797
- Slc10a1 (solute carrier family 10 (sodium/bile acid cotransporter family), member 1): Slc10a1<tm1Tac>/Slc10a1<tm1Tac> PMID:25641256
- Fabp6 (fatty acid binding protein 6): Fabp6<tm1Lbal>/Fabp6<tm1Lbal> PMID:23251388
- Cyp2c70 (cytochrome P450, family 2, subfamily c, polypeptide 70): Cyp2c70<em1Utr>/Cyp2c70<em1Utr> PMID:31645370; Cyp2c70<em1Sjka>/Cyp2c70<em1Sjka> PMID:35934110
- Gpbar1 (G protein-coupled bile acid receptor 1): Gpbar1<tm1Ktan>/Gpbar1<tm1Ktan> PMID:17065403
- Pnlip (pancreatic lipase): Pnlip<tm1Dyh>/Pnlip<tm1Dyh> PMID:12915407
- Nr1h3 (nuclear receptor subfamily 1, group H, member 3): Nr1h3<tm1Djm>/Nr1h3<tm1Djm> PMID:9630215
- Arv1 (ARV1 homolog, fatty acid homeostasis modulator): Arv1<tm1.2Geno>/Arv1<tm1.2Geno> PMID:29491146
- Nr1d1 (nuclear receptor subfamily 1, group D, member 1): Nr1d1<tm1Schb>/Nr1d1<tm1Schb> PMID:19721697
- Cyp2a12 (cytochrome P450, family 2, subfamily a, polypeptide 12): Cyp2a12<em1Utr>/Cyp2a12<em1Utr> PMID:31645370
- Hsd3b7 (hydroxy-delta-5-steroid dehydrogenase, 3 beta- and steroid delta-isomerase 7): Hsd3b7<tm1Rus>/Hsd3b7<tm1Rus> PMID:17601774
- Slc10a2 (solute carrier family 10, member 2): Slc10a2<tm1Pda>/Slc10a2<tm1Pda> PMID:12819193; Slc10a2<tm1Pda>/Slc10a2<tm1Pda> PMID:18292224
- Stard10 (StAR related lipid transfer domain containing 10): Stard10<tm1Saaa>/Stard10<tm1Saaa> PMID:23200860
- Klb (klotho beta): Klb<tm1Yin>/Klb<tm1Yin> PMID:16075061
- Cyth3 (cytohesin 3): Cyth3<tm2a(KOMP)Wtsi>/Cyth3<tm2a(KOMP)Wtsi> PMID:30837656
- Cyp8b1 (cytochrome P450, family 8, subfamily b, polypeptide 1): Cyp8b1<tm1Rus>/Cyp8b1<tm1Rus> PMID:12393855
- Nr1h4 (nuclear receptor subfamily 1, group H, member 4): Nr1h4<tm1Gonz>/Nr1h4<tm1Gonz> PMID:11030617; Nr1h4<tm1Kok>/Nr1h4<tm1Kok> PMID:12917447
- Cyp27a1 (cytochrome P450, family 27, subfamily a, polypeptide 1): Cyp27a1<tm1Elt>/Cyp27a1<tm1Elt> PMID:11001949
- Nr0b2 (nuclear receptor subfamily 0, group B, member 2): Nr0b2<tm1Ddm>/Nr0b2<tm1Ddm> PMID:12062085; Nr0b2<tm1Rus>/Nr0b2<tm1Rus> PMID:12062084
- Slc51a (solute carrier family 51, alpha subunit): Slc51a<tm1Pda>/Slc51a<tm1Pda> PMID:18292224
- Pex10 (peroxisomal biogenesis factor 10): Pex10<m1Nisw>/Pex10<m1Nisw> PMID:25176044; Pex10<m1Nisw>/Pex10<+> PMID:25176044
- Cckar (cholecystokinin A receptor): Cckar<tm1Kpn>/Cckar<tm1Kpn> PMID:15314689
- Slco3a1 (solute carrier organic anion transporter family, member 3a1): Slco3a1<em1Smoc>/Slco3a1<em1Smoc> PMID:30063921
- Cyp7a1 (cytochrome P450, family 7, subfamily a, polypeptide 1): Cyp7a1<tm1Rus>/Cyp7a1<tm1Rus> PMID:8663429
- Abcc3 (ATP-binding cassette, sub-family C member 3): Abcc3<tm1Bor>/Abcc3<tm1Bor> PMID:16225954

Further genes annotated to more specific terms (19):
Abcb11, Abcb4, Atp8b1, Cd4, Gcgr, Gramd1c, Hsd17b4, Ift88, Kmt2d, Mboat4, Mir122, Mirc13, Pcsk9, Pctp, Scp2, Sik3, Slc13a1, Sox17, Tlr4

Phenotype: abnormal bile salt homeostasis
anomaly in the processes involved in the maintenance of an internal equilibrium of the steroid salts derived from cholesterol in the liver, produced as bile acids and secreted in the biliary system as bile salts; these play an important role in the digestion and absorption of fats
Identifier: MP:0005365
Parent terms: is a abnormal lipid homeostasis
Child terms with annotated genes: abnormal bile salt level (35)
